# embryo development ending in birth or egg hatching (GO:0009792)

Organism: Caenorhabditis elegans
Source: WormEnrichr library GO Biological Process 2018
Set type: genes annotated to a Gene Ontology biological process

Genes (96):
- act-1 (Actin-1)
- act-2 (Actin-2)
- act-3 (Actin-3)
- age-1 (Phosphatidylinositol 3-kinase age-1)
- apb-1 (AP complex subunit beta)
- apb-3 (AP-3 complex subunit beta)
- aph-1 (Gamma-secretase subunit aph-1)
- apr-1 (Adenomatous polyposis coli protein;Adenomatous polyposis coli protein-related protein 1)
- ark-1 (Ack-related non-receptor tyrosine kinase)
- atg-18 (Autophagy-related protein 18)
- bcat-1 (Branched-chain-amino-acid aminotransferase, cytosolic)
- brc-2 (DNA repair protein brc-2)
- cdd-2 (Cytidine deaminase)
- cdk-2 (Cyclin-dependent kinase 2;cyclin-dependent kinase)
- cdl-1 (Histone RNA hairpin-binding protein)
- ced-3 (Cell death protein 3 subunit p17)
- ced-4 (Cell death protein 4)
- ced-8 (Cell death abnormality protein 8)
- crn-3 (Exosome complex component 10 homolog)
- cwn-2 (Protein Wnt-2)
- dre-1 (F-box domain-containing protein;F-box protein dre-1)
- dve-1 (Homeobox protein dve-1)
- dyn-1 (Dynamin)
- feh-1 (Amyloid beta A4 precursor protein-binding family B member 2-like;Protein Fe65 homolog)
- fkh-2 (Forkhead box protein fkh-2)
- frh-1 (Frataxin, mitochondrial)
- gpn-1 (GlyPicaN)
- hbl-1 (C2H2-type domain-containing protein;Hunchback-like protein)
- hcp-3 (Histone H3-like centromeric protein hcp-3)
- hcp-6 (Condensin-2 complex subunit hcp-6)
- hda-1 (Histone deacetylase 1)
- hop-1 (Presenilin hop-1)
- hsp-4 (Endoplasmic reticulum chaperone BiP homolog;Heat shock 70 kDa protein D)
- hus-1 (Checkpoint protein)
- icd-1 (Transcription factor BTF3 homolog)
- kal-1 (WAP-type 'four-disulfide core)
- lin-9 (Protein lin-9)
- lit-1 (Serine/threonine kinase NLK)
- mab-21 (Protein male abnormal 21)
- mca-3 (Calcium-transporting ATPase)
- mom-1 (Protein-serine O-palmitoleoyltransferase porcupine)
- mom-5 (Protein mom-5)
- mrg-1 (Mortality factor related protein 1)
- nlp-22 (Neuropeptide-Like Protein)
- nud-1 (Nuclear migration protein nudC)
- paa-1 (putative serine/threonine-protein phosphatase PP2A regulatory subunit)
- par-5 (14-3-3 domain-containing protein;14-3-3-like protein 1)
- pen-2 (Gamma-secretase subunit pen-2)
- plx-2 (Plexin-2)
- rab-11.1 (Ras-related protein rab-11.1)
- ran-1 (GTP-binding nuclear protein ran-1)
- ran-2 (Ran GTPase-activating protein 2)
- ran-3 (Regulator of chromosome condensation)
- rde-3 (PAP-associated domain-containing protein)
- rig-6 (Contactin rig-6)
- rme-2 (EGF-like domain-containing protein)
- rme-8 (J domain-containing protein)
- rsa-1 (Serine/threonine-protein phosphatase 2A regulatory subunit rsa-1)
- rsp-3 (putative splicing factor, arginine/serine-rich 3)
- samp-1 (Transmembrane protein 201 homolog)
- sand-1 (Vacuolar fusion protein MON1 homolog)
- sar-1 (Small COPII coat GTPase SAR1)
- sdn-1 (Syndecan;putative syndecan)
- sip-1 (Stress-induced protein 1)
- skp-1 (mammalian SKIP (Ski interacting protein) homolog)
- smn-1 (Tudor domain-containing protein)
- spdl-1 (Spindly-like protein spdl-1)
- src-1 (Tyrosine protein-kinase src-1)
- sup-17 (Disintegrin and metalloproteinase domain-containing protein 10 homolog)
- sur-6 (Serine/threonine-protein phosphatase 2A regulatory subunit sur-6)
- swsn-1 (SANT domain-containing protein;SWI/SNF complex subunit SMARCC2;SWIRM-assoc_1 domain-containing protein)
- sym-2 (RNA-binding protein sym-2;RRM domain-containing protein)
- syp-3 (Synaptonemal complex protein 3)
- szy-20 (SUZ domain-containing protein;Suppressor of zyg-1 protein 20)
- T12E12.6 (Peptidase_M1 domain-containing protein)
- T16G12.1 (Putative aminopeptidase-2)
- tba-1 (Tubulin alpha chain)
- tba-2 (Tubulin alpha-2 chain)
- ten-1 (EGF-like domain-containing protein;Teneurin-1;Tox-GHH domain-containing protein)
- tim-1 (Protein timeless homolog)
- tol-1 (TIR domain-containing protein)
- uaf-1 (Splicing factor U2AF 65 kDa subunit)
- uba-1 (E1 ubiquitin-activating enzyme)
- uba-2 (SUMO-activating enzyme subunit uba-2)
- ufd-1 (Ubiquitin fusion degradation protein 1 homolog)
- ulp-1 (Sentrin-specific protease)
- umps-1 (Orotidine 5'-phosphate decarboxylase)
- unc-116 (Kinesin heavy chain)
- vab-19 (ANK_REP_REGION domain-containing protein)
- vps-16 (Vacuolar protein sorting-associated protein 16 homolog)
- Y67D8C.9 (Aminopeptidase)
- zhp-3 (Zip homologous protein 3)
- zyg-1 (putative serine/threonine-protein kinase zyg-1)
- zyg-11 (Early embryogenesis protein zyg-11)
- zyg-12 (Zygote defective protein 12)
- zyg-9 (Zygote defective protein 9)
